Organism: Homo sapiens
Source: DGIdb

Targets (8):
- HDAC1 (histone deacetylase 1): inhibitor; TALC
- HDAC2 (histone deacetylase 2): inhibitor; TALC
- HDAC3 (histone deacetylase 3): inhibitor; TALC
- HDAC4 (histone deacetylase 4): inhibitor; TALC
- HDAC5 (histone deacetylase 5): inhibitor; TALC
- HDAC7 (histone deacetylase 7): inhibitor; TALC
- HDAC8 (histone deacetylase 8): inhibitor; TALC
- HDAC9 (histone deacetylase 9): inhibitor; TALC

Compound: PIVALOYLOXYMETHYLBUTYRATE
